M2 macrophage, Dorsal skin
Mus musculus, CellMarker 2.0

Cell Ontology: CL:0000890
Papers: A Subset of TREM2 + Dermal Macrophages Secretes Oncostatin M to Maintain Hair Follicle Stem Cell Quiescence and Inhibit Hair Growth. Cell stem cell 2019 (PMID 30930146)
Tissue: Dorsal skin
Condition: normal

Marker genes (1):
- Mrc1 (mannose receptor, C type 1): experiment (PMID 30930146)
